# phosphatidylcholine intramembrane carrier activity

Organism: Drosophila melanogaster
Source: Gene Ontology annotations
Aspect: molecular function
Evidence codes: IBA biological aspect of ancestor; IDA direct assay; ISS sequence or structural similarity

Enables the transport of phosphatidylcholine from a region of a membrane to a different region on the same membrane.

Genes annotated directly (4):
- CG13893 (uncharacterized protein): enables, ISS
- Mtp (Microsomal triacylglycerol transfer protein): enables, IDA PMID:16478722
- rdgB (retinal degeneration B): enables, IDA PMID:9334340; IBA
- vib (vibrator): enables, IBA

Identifier: GO:0008525
Parent terms: is a intramembrane lipid carrier activity
